Organism: Homo sapiens
Source: Harmonizome dataset HPO Gene-Disease Associations
Set type: phenotype
Association: gene-phenotype associations by mapping disease genes to disease phenotypes
Measurement: association by data aggregation

Genes (19):
- IRF6 (interferon regulatory factor 6)
- SEMA3E (semaphorin 3E)
- POR (cytochrome p450 oxidoreductase)
- PORCN (porcupine O-acyltransferase)
- WNT5A (Wnt family member 5A)
- SETBP1 (SET binding protein 1)
- RIPK4 (receptor interacting serine/threonine kinase 4)
- ORC4 (origin recognition complex subunit 4)
- B3GLCT (beta 3-glucosyltransferase)
- SNRPN (small nuclear ribonucleoprotein polypeptide N)
- NIPBL (NIPBL cohesin loading factor)
- TP63 (tumor protein p63)
- ROR2 (ROR family WNT receptor 2)
- RAB3GAP2 (RAB3 GTPase activating non-catalytic protein subunit 2)
- ORC1 (origin recognition complex subunit 1)
- NDN (necdin, MAGE family member)
- CHD7 (chromodomain helicase DNA binding protein 7)
- FGFR2 (fibroblast growth factor receptor 2)
- UBE3B (ubiquitin protein ligase E3B)

Gene list: labial hypoplasia
Link: http://compbio.charite.de/hpoweb/showterm?id=HP:0000066
